Organism: Homo sapiens
Source: ChEA3, Enrichr query co-occurrence library
Content: the 300 genes that most often appear with the factor in gene lists submitted for enrichment analysis

Co-occurring genes (298):
ZBTB16, DDIT4, PDK4, BHLHE40, KLF9, VSIG2, FKBP5, TSC22D3, EGR1, CDKN1A, DLEC1, TINAGL1, HOOK2, PTP4A3, SGK1, ALDH1L1, FOS, LRIG1, ERRFI1, DUSP12, FMO4, IRS2, CEBPD, TXNIP, GLUL,
DDR2, SLC7A2, EPAS1, NFKBIA, GADD45G, NR4A1, GPT2, NDRG2, CCN2, KLF4, APOE, PLPP3, BCL6, CEBPB, MT2A, PGAP3, BTG2, PXDN, TNS1, ANGPTL4, TGFBR3, TIMP3, NCOA3, IGFBP3, FAM107A,
PPP1R3C, ATF3, FANCA, PLIN4, ZFP36, PIM3, LPL, JUN, MRTFA, LPIN1, RHOB, CXCL10, GPX3, ITM2C, SELENBP1, PPARA, POLR2D, LIFR, GC, PPARGC1A, MAFB, DHRS3, CLU, G0S2, ALDH1A1,
SORBS1, EPHX1, ID1, ID3, USP2, GDF15, VEGFA, ACSL1, SELENOP, IGFBP5, SDC4, FOXO1, IGFBP2, NDRG1, GADD45B, SERPINB8, ALDH6A1, HSPB8, ATP1A2, CCN1, FADS1, NFIL3, PLPPR3, CTDSP2, COLEC11,
MYC, MERTK, KLF2, AGXT, ACACB, ABCA1, ADAMTS1, CDO1, RGCC, RHOU, SLC2A1, MGLL, AURKB, CNTN1, ADHFE1, C3, SGK3, ATOH8, CEBPA, EDNRB, EPHX2, CCND1, AASS, CXCL12, PCDHB16,
PIK3R1, JUNB, APOD, TNS2, AOX1, ID4, AQP1, COQ8A, GATD3, GSN, RETREG1, KLF6, MLF2, SERPINE2, HSPB1, ARRDC2, HERPUD1, GJA1, GHR, PHLDA1, FZD9, MAFF, INSIG1, OSER1, ENPP2,
EGLN3, CXXC1, INMT, COL1A1, TEF, FGF1, DGAT2, CAVIN2, TGM2, HTRA1, MLXIPL, LPAR1, NR1D1, NUPR1, AKAP12, LCN2, PRKCSH, NFIB, DPYSL2, FGFR2, GALNT18, CITED2, ID2, HOOK1, MGP,
TMEM100, PCOLCE2, HIF3A, SESN1, DUSP6, ARL4D, SLC7A8, FASN, HMOX1, PDPK1, SOCS3, PFKFB3, SLC43A1, PPARG, FOXO3, EGR2, RGS2, NFIA, ACKR3, CSRNP1, MKNK2, RGMA, SLC40A1, ATP1B1, CHAC1,
HECA, CELSR1, THBS1, CBS, IRS1, CHEK2, EFEMP1, CPM, DNPEP, CA2, PLEKHF1, SERPINE1, IFITM3, GADD45A, CRYAB, PLTP, MAP3K6, MME, PRELP, ACSS1, ANK1, ARRDC3, FGFR1, PRNP, S1PR1,
ARID5B, GOLT1A, PRODH, MFSD2A, TCEA3, PXMP2, PDGFRA, BNIP3, HYAL1, ADRB2, PSAT1, ADM, SFRP1, STC2, LGALS12, HMGCS2, GABARAPL1, LGALS3, FGFR3, FZD4, IGF1, FBXO32, TOB1, SOX9, LGALSL,
MCAM, MTUS1, CRISPLD2, GAS1, ABAT, SLC4A4, FOSL2, IER3, FN1, MGST1, CYP1B1, FBF1, VWF, ZFP36L1, SLC38A2, SOAT2, DUSP4, LRP4, TNS3, GSTM1, MT1A, HBEGF, CXCR4, NTRK2, RASD1,
ASNS, GPRC5B, LIMS2, PHGDH, MAF, GPD1, CYP27A1, SLC1A3, CKB, ASS1, SORD, FOSB, RORA, OGN, CP, HHAT, PGF, ANGPT1, MATN2, LONP1, FST, LRG1, KLF13

Transcription factor: KLF15 (KLF transcription factor 15)
